Gene set: cytosolic small ribosomal subunit
Species: Homo sapiens
Database: Harmonizome dataset GO Cellular Component Annotations
Description: The small subunit of a ribosome located in the cytosol. (Gene Ontology, GO_0022627)
Link: http://amigo.geneontology.org/amigo/term/GO:0022627
Set type: cellular component
Association: gene-cellular component associations from curated gene annotations
Measurement: association by literature curation

Genes (37):
RPSA, RPS18, RPS2, RPS9, RPS5, RPS27A, DDX3X, RPS29, RPS27, RPS8, MRPS18C, RPS3, RPS3A, RPS4X, RPS24, RPS7, MRPS5, EIF2D, RPS15A, RPS25, RPS19, RPS11, RPS15, RPS10, RPS21,
RPS12, MRPS7, RPS20, RPS23, RPS16, RPS4Y1, RPS13, RPS6, RPS28, RPS17, MCTS1, RPS14
